Gene list: axonogenesis
Species: Homo sapiens
Database: Harmonizome dataset GO Biological Process Annotations 2023
Description: De novo generation of a long process of a neuron, that carries efferent (outgoing) action potentials from the cell body towards target cells. Refers to the morphogenesis or creation of shape or form of the developing axon. (Gene Ontology, GO_0007409)
Link: http://amigo.geneontology.org/amigo/term/GO_0007409
Set type: biological process
Association: gene-biological process associations from curated gene annotations
Measurement: association by literature curation

Genes (189):
ADGRB1, AFG3L2, ANK3, ANOS1, APBB1, APLP1, APLP2, APP, ARHGAP35, ARHGEF25, ARHGEF40, ATL1, AUTS2, B4GALT5, B4GALT6, BAIAP2, BDNF, BOC, BRSK1, BRSK2, C9orf72, CCK, CDK5, CDK5R1, CNTN1,
CNTN2, CNTN4, CNTN5, CNTN6, CTNNA2, CXCL12, CYFIP1, CYFIP2, DAG1, DCC, DOCK7, DPYSL5, DRAXIN, DRD2, DSCAM, DSCAML1, EFNA1, EFNA2, EFNA3, EFNA4, EFNA5, EFNB1, EFNB2, EFNB3, EMB,
ENAH, EPHA10, EPHA3, EPHA4, EPHA5, EPHA6, EPHA7, EPHA8, EPHB1, EPHB2, EPHB3, EPHB6, FEZ1, FEZ2, FGFR2, FYN, GLI2, HSP90AA1, HSP90AB1, IGSF9, ISL1, ISL2, KALRN, KIAA1755, KIF5A,
KIF5B, KIF5C, KLF7, L1CAM, LGI1, LGR6, LLGL1, LRTM1, LRTM2, LYPLA2, MAP1A, MAP1B, MAP1S, MYCBP2, MYPN, NEFH, NELL1, NELL2, NEO1, NEXN, NFASC, NIBAN2, NLGN3, NOTCH1, NOTCH2,
NOTCH3, NRCAM, NRXN1, NRXN3, NTN3, NTNG1, NTNG2, OPHN1, OTX2, PAK3, PALLD, PARD3, PARD6B, PAX2, PLA2G10, PLEKHG4, PLEKHG4B, PLPPR4, PLXNA3, POU4F1, POU4F2, PPP3CB, PRKCQ, PTEN, PTK2,
PTPRO, RAB10, RAB3A, RAB8A, RELN, RET, ROBO2, ROBO3, ROBO4, RPS6KA5, RYK, S100A6, S100B, SCN1B, SEMA3A, SEMA3B, SEMA3C, SEMA3D, SEMA3E, SEMA3F, SEMA3G, SEMA4A, SEMA4B, SEMA4C, SEMA4D,
SEMA4F, SEMA4G, SEMA5A, SEMA5B, SEMA6A, SEMA6B, SEMA6C, SEMA6D, SEMA7A, SHH, SHTN1, SIAH1, SLC9A6, SLIT1, SLIT2, SLITRK1, SLITRK2, SLITRK3, SLITRK4, SLITRK5, SLITRK6, SOS1, SPG11, SPTBN4, SSNA1,
TAOK2, TNR, TRIM46, TRIO, TUBB3, ULK1, ULK2, UNC5C, USP33, USP9X, VASP, WNT5A, WNT7A, ZDHHC17
